RORA (Homo sapiens): relations recorded in curated interaction databases

RORA interacts with ATXN1 (HPRD) [PMID 17110330]; BHLHE41 (BioGRID) [PMID 23555304]; CARM1 (BioGRID) [PMID 36114756]; CEBPB (BioGRID) [PMID 19324970]; COPS5 (BIND/BioGRID/HPRD) [PMID 15604093]; CREBBP (BioGRID) [PMID 36114756]; CSNK1E (BioGRID) [PMID 23555304]; DCAF1 (BioGRID) [PMID 23063525]; DDB1 (BioGRID) [PMID 23063525]; EP300 (BioGRID/HPRD) [PMID 9862959]; EZH2 (BioGRID) [PMID 23063525]; FOXP3 (IntAct) [PMID 18354202]; GFAP (IntAct/BioGRID) [PMID 25416956]; HIF1A (BioGRID) [PMID 14742449]; IFNA8 (IntAct) [PMID 33179750]; IL17F (IntAct) [PMID 33179750]; IL25 (IntAct) [PMID 33179750]; ITCH (BioGRID) [PMID 33495437, 36114756]; KAT5 (HPRD) [PMID 17110330]; KIF20A (BioGRID) [PMID 31586073]; LMO3 (IntAct/BioGRID/HPRD) [PMID 16713569]; LRIF1 (BioGRID) [PMID 17455211]; MED1 (HPRD) [PMID 10478845]; MYOD1 (BioGRID/HPRD) [PMID 9862959]; NCOA1 (BIND/IntAct/BioGRID) [PMID 15604093, 20203100, 23975195].
RORA interacts with NCOA2 (HPRD) [PMID 10478845]; NME1 (HPRD) [PMID 8858107]; NME2 (HPRD) [PMID 8858107]; NR0B1 (IntAct/BioGRID/HPRD) [PMID 16713569]; NSD1 (BioGRID) [PMID 23975195]; PNRC1 (BIND/BioGRID/HPRD) [PMID 15604093]; PNRC2 (BIND/BioGRID/HPRD) [PMID 15604093]; PRMT5 (BioGRID) [PMID 36114756]; PROX1 (BIND/BioGRID/HPRD) [PMID 15604093]; PSMC5 (BIND/IntAct/BioGRID/HPRD) [PMID 15604093, 16189514, 16713569]; PTBP1 (BioGRID) [PMID 23208419]; RUVBL1 (IntAct/DIP/BioGRID) [PMID 18087039]; SMARCD3 (BioGRID/HPRD) [PMID 14701856]; SMC1A (BioGRID) [PMID 31010829]; SMC3 (BioGRID) [PMID 31010829]; SP1 (BioGRID) [PMID 14742449]; STAG2 (BioGRID) [PMID 31010829]; ZXDC (BioGRID/HPRD) [PMID 15604093].